Cell type: Epithelial cell, Thyroid, Papillary Thyroid Carcinoma
Species: Homo sapiens
Database: CellMarker 2.0
Cell Ontology: CL:0000066
Papers: Single-cell transcriptomic analysis of the tumor ecosystems underlying initiation and progression of papillary thyroid carcinoma. Nature communications 2021 (PMID 34663816)
Tissue: Thyroid
Condition: Papillary Thyroid Carcinoma

Marker genes (12):
- MGST1 (microsomal glutathione S-transferase 1): experiment (PMID 34663816)
- CLU (clusterin): experiment (PMID 34663816)
- FN1 (fibronectin 1): experiment (PMID 34663816)
- TPO (thyroid peroxidase): experiment (PMID 34663816)
- ID4 (inhibitor of DNA binding 4): experiment (PMID 34663816)
- TFF3 (trefoil factor 3): experiment (PMID 34663816)
- TG (thyroglobulin): experiment (PMID 34663816)
- KRT18 (keratin 18): experiment (PMID 34663816)
- DIO2 (iodothyronine deiodinase 2): experiment (PMID 34663816)
- S100A13 (S100 calcium binding protein A13): experiment (PMID 34663816)
- IYD (iodotyrosine deiodinase): experiment (PMID 34663816)
- EPCAM (epithelial cell adhesion molecule): experiment (PMID 34663816)
